GO term: phosphatidic acid binding
Species: Candida parapsilosis CDC317
Database: Gene Ontology annotations
Description: Binding to phosphatidic acid, any of a class of glycerol phosphate in which both the remaining hydroxyl groups of the glycerol moiety are esterified with fatty acids.
Identifier: GO:0070300
Synonyms: phosphatidate binding
Parent terms: is a phospholipid binding; is a anion binding
Aspect: molecular function
Evidence codes: IEA electronic annotation

Genes annotated directly (1):
- PTH1 (putative phosphatidate cytidylyltransferase): enables, IEA
